# Sp1 (trans-acting transcription factor 1)

Organism: Mus musculus
Source: DoRothEA
Confidence scale: A (highest, curated) to E (lowest, predicted from motifs or co-expression)

Confidence A, negative mode of regulation (14):
- Abcc1 (ATP-binding cassette, sub-family C member 1)
- Kdr (kinase insert domain protein receptor)
- Crmp1 (collapsin response mediator protein 1)
- Polb (polymerase (DNA directed), beta)
- Cdk6 (cyclin dependent kinase 6)
- Prkce (protein kinase C, epsilon)
- Itgav (integrin alpha V)
- Tnfsf10 (tumor necrosis factor (ligand) superfamily, member 10)
- Epor (erythropoietin receptor)
- Ahr (aryl-hydrocarbon receptor)
- Sod2 (superoxide dismutase 2, mitochondrial)
- Col1a1 (collagen, type I, alpha 1)
- Egfr (epidermal growth factor receptor)
- Apex1 (apurinic/apyrimidinic endonuclease 1)

Confidence A, positive mode of regulation (329):
Ifngr1, Adh6b, Klk1b24, Hcn2, Itga2, Srebf1, Eapp, Igfbp4, Stard3, Chrnb4, Itgax, Klk1b27, Egr1, E2f1, H4c14, Actc1, Cdkn1b, Pcna, Itga5, Agt, Csnk2a1, Cd163, Atp1a3, Cyp3a41a, Brd7,
Sigirr, Hspb1, Klk1b21, Tyms, Crem, Cd9, Lhcgr, Ugt1a7c, Gclc, Socs1, Psen1, Cdkn2d, Ifi211, Pdgfb, Rps3a1, Nr3c1, Krt16, Klk1b4, Adra1a, Tpmt, Fn1, Il10, Cyp3a11, Ar, Krt19,
Tbxa2r, Ier3, Bsg, Il2, Il3, Acta1, Cdkn2b, Cyp17a1, Ptn, Mpo, Ugt1a5, Trp53, Ldlr, Vim, Rela, Ung, App, Timp2, Itgad, Cav1, Igf2, Ccl2, Cyp7b1, Alox8, Xiap,
Ppl, Klk1b8, Hspa1a, Adra2b, Muc5ac, Cyp3a25, Cd14, Klk1b26, Ccnd2, Lrp5, Btk, Adrb3, Cat, Col18a1, Klk1b9, Furin, Lcat, Gfer, Fes, Klk1b16, Cyp27a1, Hsd17b2, Cyp11a1, Hnf4a, Birc5,
H2-T13, Smpd1, Areg, Fosl1, Cd44, Tinf2, Kif2c, Hba-x, Tcn2, Cck, Pdha1, Kit, Fasl, Ces1h, Ccn2, Impdh2, Ca9, Spp1, Mat2b, Tert, Alox5, Fmr1, Mcts1, Pttg1, Cdc25c,
Htr1a, Atp2a2, Abcb1a, Mmp14, Alox12, Ces1d, Hras, Abcc3, Cyp3a44, Slc9a2, Cyp3a13, Ifi205, Ldha, Slc19a3, Macrod1, Aldoart2, Tgfb1, Klf8, Gast, Lep, Hp, Mmp28, Gja6, Tal1, Cd151,
Nol7, Taf7, Smad4, Spn, Nkx2-1, Rnls, Prss50, Htt, Mmp11, Blmh, Bcl2, Cd83, Mybl2, Igfbp1, Tfpi2, Ptk6, Hdac4, Cyp3a16, Slc25a5, Mpg, Odc1, Tmpo, Serpine1, Rara, Ltc4s,
Adam17, Pck1, Epo, Cd28, Ccna1, Ugdh, Cyp3a57, Krt5, Ugt1a6a, Cdh3, Npy, Hspa1b, Mmp9, Maob, Irs2, Vegfa, Il1a, Plat, Tgfa, Mmp2, Dbh, Il2rb, Apoe, Atm, Klk1b3,
Nqo2, Pnoc, Klk1, Atf2, Met, Ptgs2, Klk1b1, Vamp2, Tnf, B4galt1, Esr1, Agtr1b, Dck, Cyp3a59, Ednrb, H2-Q5, Stk11, Gstp1, Pthlh, Cyp1b1, Ugt1a6b, Sct, Cenpw, Padi1, F10,
Aldoart1, Oxtr, Cyp2f2, Ces1g, Adgre5, Ada, Ccnd1, Spry2, Ltf, Yy1, Src, Ubc, Spi1, Myc, Thbd, Rel, Rora, Agtr1a, Mme, Hoxb7, Pde6a, Col2a1, Klk1b5, Tnnc1, Cdkn2c,
Ctsd, Gh, C1qbp, Fxr2, Apoa1, Fgl2, Pgr, F7, Igf1r, Mcl1, Utrn, Mip, Pim1, Muc4, Ifi204, Star, Mif, Pth, Plau, F2r, Rb1, Scnn1g, Sctr, Aldoa, Pdgfc,
Vdr, Cd19, Brca1, Sod1, Ezr, Abcb1b, Gstp2, Acan, Igfbp3, Tnfrsf8, Bax, Nfkb1, Mndal, Mybl1, F3, Skp2, Insr, Ces1b, Cdkn1a, Adipoq, Ets2, Fas, Nos3, Cers2, Slc19a1,
Cyp3a41b, Sp3, Ces1c, Fos, Mat2a, Padi3, Nfkb2, Ugt1a2, Plaur, Cdk1, Cyp7a1, Ptgir, Pax6, Timp1, Oprm1, Krt18, Il12b, Klk1b11, Wt1, Tgfbr2, Klk1b22, Col1a2, Jun, Drg2, Hsd17b1,
Cyp19a1, Tgm4, Adam10, Tnfsf14
